# cyclin L-CDK11 complex

Organism: Mus musculus
Source: Gene Ontology annotations
Aspect: cellular component
Evidence codes: IEA electronic annotation; ISO sequence orthology; ISS sequence or structural similarity

A protein complex consisting of cyclin L and cyclin-dependent kinase 11 (CDK11). Cyclins are characterized by periodicity in protein abundance throughout the cell cycle. Cyclin-dependent kinases represent a family of serine/threonine protein kinases that become active upon binding to a cyclin regulatory partner.

Genes annotated directly (3):
- Ccnl1 (cyclin L1): part of, IEA; ISO
- Ccnl2 (cyclin L2): part of, IEA; ISO
- Cdk11b (cyclin dependent kinase 11B): part of, ISS; ISO

Identifier: GO:0180038
Synonyms: Cdk11-Cyclin L complex
Parent terms: is a cyclin-dependent protein kinase holoenzyme complex
